pyrimethamine
Homo sapiens, DSigDB

Evidence: text mining of abstracts

Genes named with it (2):
- SLC47A1 (solute carrier family 47 member 1): PMID 24238901, 20065018, 23047651, 23047651, 20813096, 20813096
- DHFR (dihydrofolate reductase): PMID 21188041, 21603649, 21991399, 24843184, 22946585, 20348495
